Clomethiazole
Homo sapiens, DSigDB

Evidence: ChEMBL activity

Targets (4):
- CYP1A2 (cytochrome P450 family 1 subfamily A member 2): AC50 31622.8 nM
- CYP2C19 (cytochrome P450 family 2 subfamily C member 19): Potency 7943.3 nM; AC50 7943.28 nM
- CYP2D6 (cytochrome P450 family 2 subfamily D member 6 (gene/pseudogene)): Potency 12589.3 nM; AC50 12589.2 nM
- EHMT2 (euchromatic histone lysine methyltransferase 2): Potency 23778.1 nM
